# cellular modified amino acid catabolic process (GO:0042219)

Organism: Saccharomyces cerevisiae
Source: YeastEnrichr library GO Biological Process 2018
Set type: genes annotated to a Gene Ontology biological process

Genes (9):
SRY1 GCG1 SAH1 ATG15 DUG3 PLB3 ECM38 DUG1 DUG2
